GO term: tumor necrosis factor receptor binding
Species: Sus scrofa
Database: Gene Ontology annotations
Description: Binding to a tumor necrosis factor receptor.
Identifier: GO:0005164
Synonyms: TNF receptor binding
Parent terms: is a tumor necrosis factor receptor superfamily binding
Aspect: molecular function
Evidence codes: IBA biological aspect of ancestor; IEA electronic annotation

Genes annotated directly (2):
- TRAF1 (TNF receptor associated factor 1): enables, IEA; IBA
- TRAF2 (TNF receptor associated factor 2): enables, IEA; IBA

Genes annotated directly: enables, IEA (22):
- BABAM2 (BRISC and BRCA1 A complex member 2)
- CD40LG (CD40 ligand)
- CD70 (CD70 molecule)
- EDA (ectodysplasin A)
- FASLG (Fas ligand)
- LTA (lymphotoxin alpha)
- LTB (lymphotoxin beta)
- TNF (tumor necrosis factor)
- TNFSF11 (TNF superfamily member 11)
- TNFSF12 (TNF superfamily member 12)
- TNFSF13 (TNF superfamily member 13)
- TNFSF13B (TNF superfamily member 13b)
- TNFSF14 (TNF superfamily member 14)
- TNFSF15 (TNF superfamily member 15)
- TNFSF18 (TNF superfamily member 18)
- TNFSF4 (TNF superfamily member 4)
- TNFSF8 (TNF superfamily member 8)
- TNFSF9 (TNF superfamily member 9)
- TRAF3 (TNF receptor associated factor 3)
- TRAF4 (TNF receptor associated factor 4)
- TRAF5 (TNF receptor associated factor 5)
- TRAF6 (TNF receptor associated factor 6)
